Organism: Sus scrofa
Source: Gene Ontology annotations
Aspect: biological process
Evidence codes: IEA electronic annotation

Genes annotated directly: involved in, IEA (4):
- BSPH1 (binder of sperm protein homolog 1)
- BSP1 (binder of sperm 1)
- ADAM7 (ADAM metallopeptidase domain 7)
- ELSPBP1 (epididymal sperm binding protein 1)

GO term: positive regulation of sperm capacitation
Any process that activates or increases the frequency, rate or extent of sperm capacitation.
Identifier: GO:1902492
Synonyms: up regulation of sperm capacitation; up-regulation of sperm capacitation; upregulation of sperm capacitation
Parent terms: is a positive regulation of multicellular organismal process; is a regulation of sperm capacitation; is a positive regulation of cell maturation; is a positive regulation of reproductive process
Regulates: positively regulates sperm capacitation
